Organism: Homo sapiens
Source: Harmonizome dataset Reactome Pathways 2024
Set type: pathway
Association: protein-pathway associations from curated pathways
Measurement: association by literature curation

Genes (15):
GSK3A SRPK1 GSK3B PARP16 SRPK2 PARP14 CSNK1A1 PRMT1 PARP8 PARP4 SUMO1 PARP9 PARP6 UBE2I PARP10

Gene list: Maturation of nucleoprotein_9694631
Link: https://reactome.org/PathwayBrowser/#/R-HSA-9694631
